# immunodeficiency 73a with defective neutrophil chemotaxis and leukocytosis

Organism: Rattus norvegicus
Source: Alliance of Genome Resources disease annotations
Evidence codes: IEA electronic annotation

A combined immunodeficiency characterized by onset of recurrent infections in early infancy, leukocytosis, neutrophilia, decreased TCR excision circles, decreased neutrophil chemotaxis, and T-cell abnormalities that has material basis in heterozygous loss of function mutation in the RAC2 gene on chromosome 22q13.1.

Associated genes (1):
- Rac2 (Rac family small GTPase 2): implicated via orthology, IEA based on RAC2 (Hsa)

Identifier: DOID:0112064
Synonyms: IMD73A; neutrophil immunodeficiency syndrome
Parent terms: is a autosomal dominant disease; is a combined immunodeficiency
